regulation of TORC1 signaling
Canis lupus familiaris, Gene Ontology annotations

Any process that modulates the frequency, rate or extent of TORC1 signaling.

Identifier: GO:1903432
Synonyms: regulation of TORC1 signal transduction
Parent terms: is a regulation of TOR signaling
Regulates: regulates TORC1 signaling
Child terms with annotated genes: negative regulation of TORC1 signaling (34); positive regulation of TORC1 signaling (42)
Aspect: biological process
Evidence codes: IBA biological aspect of ancestor; IEA electronic annotation

Genes annotated directly (1):
- C9orf72 (C9orf72-SMCR8 complex subunit): involved in, IBA; IEA

Genes annotated directly: involved in, IEA (9):
- CTNS (cystinosin, lysosomal cystine transporter)
- DGKQ (diacylglycerol kinase theta)
- KICS2 (KICSTOR subunit 2)
- RRAGC (Ras related GTP binding C)
- SAMTOR (S-adenosylmethionine sensor upstream of mTORC1)
- SAR1A (secretion associated Ras related GTPase 1A)
- SAR1B (secretion associated Ras related GTPase 1B)
- SESN2 (sestrin 2)
- SMCR8 (SMCR8-C9orf72 complex subunit)

Further genes annotated to more specific terms (67):
A0A8I3N540 A0A8I3PBX9 A0A8I3RXC8 ATM ATP6AP1 ATP6V0C ATP6V0D1 ATP6V1A ATP6V1D CASTOR1 CASTOR2 CLEC16A DEPDC5 EP300 FLCN FNIP1 FNIP2 GABARAP GPR137 GPR137B GPR137C ITFG2 KLHL22 KPTN LAMTOR3
LAMTOR5 LOC102156380 LOC119877539 MAT2A MIOS NLK NPC1 NPRL2 NPRL3 OGT OTUB1 OTUD5 OTUD7B PELI1 PIP4P1 PRKAA1 PRKAA2 PRKACA PRMT1 PSENEN RPS6KB1 RRAGA RRAGB RRAGD SESN1
SESN3 SLC38A9 STK11 SYK SZT2 TBC1D7 TSC1 TSC2 UBE2D1 UBE3A USP32 USP4 VHL WAC WDR24 WDR59 YWHAG
